Phenotype: abnormal pectinate muscle morphology
Species: Mus musculus
Database: Mouse Genome Informatics, Mammalian Phenotype annotations of single-gene genotypes
Description: any structural anomaly of the prominent ridges of atrial myocardium located on the inner surface of most of the right atrium and both the right and left auricular regions
Identifier: MP:0010496
Synonyms: abnormal pectinate fibers
Parent terms: is a abnormal atrium myocardium morphology
Child terms with annotated genes: absent pectinate muscle (3)

Genes whose perturbation gives this phenotype (6):
- B9d2 (B9 protein domain 2): B9d2<tm1a(EUCOMM)Wtsi>/B9d2<tm1a(EUCOMM)Wtsi>
- Brd2 (bromodomain containing 2): Brd2<em1(IMPC)Wtsi>/Brd2<em1(IMPC)Wtsi>
- Cert1 (ceramide transporter 1): Cert1<tm1a(KOMP)Wtsi>/Cert1<tm1a(KOMP)Wtsi>
- Ltap1 (lipid transport auxiliary protein 1): 4933434E20Rik<tm1a(EUCOMM)Wtsi>/4933434E20Rik<tm1a(EUCOMM)Wtsi>
- Morc2a (microrchidia 2A): Morc2a<em1(IMPC)Wtsi>/Morc2a<em1(IMPC)Wtsi>
- Sh3pxd2a (SH3 and PX domains 2A): Sh3pxd2a<tm1b(EUCOMM)Wtsi>/Sh3pxd2a<tm1b(EUCOMM)Wtsi>

Further genes annotated to more specific terms (2):
Atp11a Setd5
